kidney failure
Mus musculus (genes given as human orthologs), Harmonizome dataset MPO Gene-Phenotype Associations

A kidney disease characterized by the failure of the kidneys to adequately filter waste products from the blood. (Human Disease Ontology, DOID_1074)

Link: http://www.informatics.jax.org/searches/Phat.cgi?id=MP:0003606
Set type: phenotype
Association: gene-phenotype associations from phenotyping studies of knockout mice
Measurement: association by various assays depending on phenotype

Genes (41):
- ACTN4 (actinin alpha 4)
- AGXT (alanine--glyoxylate aminotransferase)
- APRT (adenine phosphoribosyltransferase)
- AQP11 (aquaporin 11)
- ARHGDIA (Rho GDP dissociation inhibitor alpha)
- BCL2 (BCL2 apoptosis regulator)
- BICC1 (BicC family RNA binding protein 1)
- CCNI (cyclin I)
- CD151 (CD151 molecule (Raph blood group))
- CDKN1A (cyclin dependent kinase inhibitor 1A)
- COL4A3 (collagen type IV alpha 3 chain)
- COL4A4 (collagen type IV alpha 4 chain)
- DNASE1 (deoxyribonuclease 1)
- FAS (Fas cell surface death receptor)
- GLIS2 (GLIS family zinc finger 2)
- GNE (glucosamine (UDP-N-acetyl)-2-epimerase/N-acetylmannosamine kinase)
- GRHPR (glyoxylate and hydroxypyruvate reductase)
- HMOX1 (heme oxygenase 1)
- INVS (inversin)
- LAMA5 (laminin subunit alpha 5)
- LAMC1 (laminin subunit gamma 1)
- MDK (midkine)
- MPV17 (mitochondrial inner membrane protein MPV17)
- NOS3 (nitric oxide synthase 3)
- NPHS2 (NPHS2 stomatin family member, podocin)
- PAX2 (paired box 2)
- PIK3C2A (phosphatidylinositol-4-phosphate 3-kinase catalytic subunit type 2 alpha)
- PKD1 (polycystin 1, transient receptor potential channel interacting)
- PKD2 (polycystin 2, transient receptor potential cation channel)
- POU3F3 (POU class 3 homeobox 3)
- PTGS2 (prostaglandin-endoperoxide synthase 2)
- PTPRC (protein tyrosine phosphatase receptor type C)
- RRM2B (ribonucleotide reductase regulatory TP53 inducible subunit M2B)
- SLC12A1 (solute carrier family 12 member 1)
- TAL1 (TAL bHLH transcription factor 1, erythroid differentiation factor)
- TNS1 (tensin 1)
- TXNIP (thioredoxin interacting protein)
- WNT4 (Wnt family member 4)
- WT1 (WT1 transcription factor)
- WWTR1 (WW domain containing transcription regulator 1)
- XDH (xanthine dehydrogenase)
